# multivulva WBPhenotype:0000700

Organism: Caenorhabditis elegans
Source: WormEnrichr library RNAi Phenotypes WormBase 2018
Set type: genes associated with a phenotype

Genes (193):
ubc-9 lin-31 efl-2 nrd-1 cth-2 sdc-2 dli-1 chp-1 let-19 asb-1 ccar-1 C08B11.9 sin-3 cfp-1 mab-21 gut-2 fbf-2 nol-58 ada-2 lin-36 wdr-5.1 sop-3 met-2 mep-1 C09G4.4
lin-41 H39E23.2 K04G2.9 ZK632.9 rbbp-5 htz-1 gtbp-1 sptl-1 lin-53 mdt-6 sod-4 sumv-1 dpl-1 T07E3.3 let-526 tftc-3 cki-2 rpn-12 mpk-1 lon-2 ZK1127.3 zfp-3 cpsf-2 hpl-2 pole-4
sams-4 sur-7 sams-3 apr-1 rpn-10 dpy-22 pkc-3 H39E23.3 pash-1 nekl-2 dve-1 C47D12.2 hmg-1.2 arl-5 rpb-11 mes-6 dep-1 pop-1 rsp-6 isw-1 F31E3.2 pbrm-1 lin-52 adss-1 ekl-4
tmem-17 snr-4 epc-1 C32F10.4 lin-54 K08F4.3 zhit-1 lin-13 usp-46 cpf-2 unc-22 efl-1 cdk-8 eps-8 AH10.4 wrt-7 par-3 lin-15B cdt-2 gld-1 npa-1 pole-3 smo-1 zfp-1 cpsf-4
elk-2 ZK1127.4 lin-9 hecd-1 arp-6 vav-1 crn-2 lin-40 lin-35 lin-65 set-16 orc-2 snr-3 arx-5 snr-6 cpf-1 mes-2 puf-8 elac-2 din-1 trr-1 ZK418.5 vps-72 bec-1 lst-2
apc-11 par-2 sams-5 lin-39 Y69H2.17 sumv-2 gfl-1 noah-1 cdc-42 let-504 M03C11.3 snr-7 snr-1 lin-15A pitr-1 pfd-4 lst-4 snr-5 lin-1 mys-1 rom-1 mys-4 snr-2 lin-37 dpy-30
athp-2 ssb-1 nono-1 ajm-1 hda-1 sod-1 mrg-1 cids-1 Y60A3A.21 gei-4 rsr-2 mes-4 Y49E10.4 epi-1 fbf-1 ham-3 rbr-2 ceh-20 tftc-5 mes-3 die-1 lsm-4 wrt-4 hcf-1 uba-2
cpsf-1 ash-2 par-1 phf-15 utx-1 lin-3 sma-4 zhit-3 let-60 usp-48 cids-2 dcp-66 pap-1 egl-43 lin-29 sel-2 nurf-1 lin-61
